Organism: Homo sapiens
Source: Harmonizome dataset DISEASES Experimental Gene-Disease Association Evidence Scores
Set type: disease
Association: gene-disease associations by integrating evidence from experimental studies
Measurement: genetic association by data aggregation from genome-wide association and other genetic association studies

Genes (10):
- SUOX (sulfite oxidase)
- THADA (THADA armadillo repeat containing)
- YAP1 (Yes1 associated transcriptional regulator)
- HMGA2 (high mobility group AT-hook 2)
- AOPEP (aminopeptidase O (putative))
- FSHR (follicle stimulating hormone receptor)
- DENND1A (DENN domain containing 1A)
- LHCGR (luteinizing hormone/choriogonadotropin receptor)
- GTF2A1L (general transcription factor IIA subunit 1 like)
- INSR (insulin receptor)

Gene set: polycystic ovary syndrome
OMIM mapping confirmed by DO. [SN]. (Human Disease Ontology, DOID_11612)
